GOMF_ACID_PHOSPHATASE_ACTIVITY
Homo sapiens, MSigDB 2026.2.Hs, GO molecular function

acid phosphatase activity

Exact source: GO:0003993

Members (7):
ACP1, ACP2, ACP3, ACP4, ACP5, ACP7, MDP1
